Phenotype: abnormally decreased number of migratory neural crest cell in the trunk
Species: Xenopus laevis
Database: Xenbase phenotype annotations
Description: The presence of a reduced number of migratory neural crest cell in the trunk.
Identifier: XPO:0130958
Synonyms: Reduced number of migratory neural crest cell in the trunk

Genes whose perturbation gives this phenotype (2):
- ednrb2.L (endothelin receptor B subtype 2 L homeolog): mRNA injection PMID:21538684
- ednrb2.S (endothelin receptor B subtype 2 S homeolog): mRNA injection PMID:21538684
